Highly expressed in Small intestinal epithelial cell
Mus musculus, miEAA, Cellular miRNAome Highly expressed mature

microRNAs (10):
- mmu-miR-148a-3p
- mmu-miR-182-5p
- mmu-miR-192-5p
- mmu-miR-21a-5p
- mmu-miR-22-3p
- mmu-miR-26a-5p
- mmu-miR-27a-3p
- mmu-miR-295-3p
- mmu-miR-30d-5p
- mmu-miR-92a-3p
